Compound: YKL-05-099
Species: Homo sapiens
Database: Probes & Drugs

Targets (5):
- CSF1R (colony stimulating factor 1 receptor): biochemical pActivity 8.93
- IL10 (interleukin 10): biochemical pActivity 6.34
- SIK1 (salt inducible kinase 1): inhibitor; biochemical pActivity 7.96
- SIK2 (salt inducible kinase 2): inhibitor; biochemical pActivity 7.4
- SIK3 (SIK family kinase 3): inhibitor; biochemical pActivity 7.52
